fructose metabolic process
Nakaseomyces glabratus CBS 138, Gene Ontology annotations

The chemical reactions and pathways involving fructose, the ketohexose arabino-2-hexulose. Fructose exists in a open chain form or as a ring compound. D-fructose is the sweetest of the sugars and is found free in a large number of fruits and honey.

Identifier: GO:0006000
Synonyms: fructose metabolism
Parent terms: is a hexose metabolic process
Aspect: biological process
Evidence codes: IEA electronic annotation

Genes annotated directly: acts upstream of or within, IEA (5):
- CAGL0D01100g
- CAGL0C01397g
- CAGL0G01100g
- CAGL0E01529g
- FBP26 (fructose-2,6-bisphosphatase)
